Organism: Canis lupus familiaris
Source: Gene Ontology annotations
Aspect: cellular component
Evidence codes: IBA biological aspect of ancestor

Genes annotated directly (2):
- PAFAH1B3 (platelet activating factor acetylhydrolase 1b catalytic subunit 3): part of, IBA
- PAFAH1B2 (platelet activating factor acetylhydrolase 1b catalytic subunit 2): part of, IBA

GO term: 1-alkyl-2-acetylglycerophosphocholine esterase complex
An enzyme complex composed of two catalytic alpha subunits, which form a catalytic dimer, and a non-catalytic, regulatory beta subunit; the catalytic dimer may be an alpha1/alpha1 or alpha2/alpha2 homodimer, or an alpha1/alpha2 heterodimer. Modulates the action of platelet-activating factor (PAF).
Identifier: GO:0008247
Synonyms: 2-acetyl-1-alkylglycerophosphocholine esterase complex; platelet-activating factor acetylhydrolase complex
Parent terms: is a catalytic complex
